metallocarboxypeptidase activity
Candida albicans SC5314, Gene Ontology annotations

Catalysis of the hydrolysis of a single C-terminal amino acid residue from a polypeptide chain by a mechanism in which water acts as a nucleophile, one or two metal ions hold the water molecule in place, and charged amino acid side chains are ligands for the metal ions.

Identifier: GO:0004181
Parent terms: is a carboxypeptidase activity; is a metalloexopeptidase activity
Aspect: molecular function
Evidence codes: IBA biological aspect of ancestor; IEA electronic annotation

Genes annotated directly (3):
- CAALFM_C401830CA (uncharacterized protein): enables, IEA
- CAALFM_C403050CA (Gly-Xaa carboxypeptidase): enables, IEA
- ECM14 (putative metallocarboxypeptidase): enables, IEA

Shown not to apply (1):
- ECM14 : enables, IBA
